Organism: Homo sapiens
Source: Enrichr library Virus-Host PPI P-HIPSTer 2020
Set type: human proteins that interact, or are predicted to interact, with a virus or viral protein
Resource: http://phipster.org/

Genes (21):
- APP (amyloid beta precursor protein)
- B2M (beta-2-microglobulin)
- BRCA1 (BRCA1 DNA repair associated)
- CD8A (CD8 subunit alpha)
- CTNNB1 (catenin beta 1)
- ELAVL1 (ELAV like RNA binding protein 1)
- ESR1 (estrogen receptor 1)
- FN1 (fibronectin 1)
- GRB2 (growth factor receptor bound protein 2)
- NPM1 (nucleophosmin 1)
- PFAS (phosphoribosylformylglycinamidine synthase)
- RBFOX2 (RNA binding fox-1 homolog 2)
- RBM4 (RNA binding motif protein 4)
- RBM8A (RNA binding motif protein 8A)
- SRC (SRC proto-oncogene, non-receptor tyrosine kinase)
- SREK1 (splicing regulatory glutamic acid and lysine rich protein 1)
- STAT1 (signal transducer and activator of transcription 1)
- STAT3 (signal transducer and activator of transcription 3)
- SUMO2 (small ubiquitin like modifier 2)
- TP53 (tumor protein p53)
- VCAM1 (vascular cell adhesion molecule 1)

Gene list: Human adenovirus 23 orf 3 protein (gene: E4)
